Carvajal syndrome
Danio rerio, Alliance of Genome Resources disease annotations

A Naxos disease that is characterized by dilated cardiomyopathy, woolly hair, and keratoderma that has material basis in homozygous mutation in the desmoplakin gene on chromosome 6p24.

Identifier: DOID:0090128
Synonyms: ARRHYTHMOGENIC CARDIOMYOPATHY WITH WOOLY HAIR AND KERATODERMA; DCWHK; dilated cardiomyopathy with woolly hair and keratoderma; dilated cardiomyopathy, woolly hair, keratoderma; Epidermolytic palmoplantar keratoderma, woolly hair, and dilated cardiomyopathy; palmoplantar keratoderma with left ventricular cardiomyopathy and woolly hair
Parent terms: is a palmoplantar keratoderma and woolly hair; is a Naxos disease; is a dilated cardiomyopathy; is a syndrome
Evidence codes: IEA electronic annotation

Associated genes (2):
- dspb (desmoplakin b): implicated via orthology, IEA based on DSP (Hsa), Dsp (Mmu)
- dspa (desmoplakin a): implicated via orthology, IEA based on DSP (Hsa), Dsp (Mmu)
